Organism: Homo sapiens
Source: Enrichr library Rare Diseases GeneRIF ARCHS4 Predictions
Set type: genes associated with a disease
Resource: https://www.ncbi.nlm.nih.gov/gene/about-generif

Genes (200):
ADCYAP1R1, ADGRF4, AHNAK2, AMOTL1, APP, AQP4, ARHGAP35, ARHGEF17, ARHGEF4, ARNT2, ATN1, ATOH8, ATP1A2, ATP2B4, ATRN, BCAN, BCL2L2, C1QL1, CADM4, CAMSAP2, CCND1, CD109, CD81, CDC42BPB, CDC42EP4,
CDH3, CDK2AP1, CEP170B, CHST3, CKAP4, CLCA2, CLDN1, CLIP2, CNOT12, COL12A1, COL16A1, COL17A1, COL6A1, COL6A2, COL7A1, CRIM1, CSPG4, CSPG5, CTIF, CTNNA1, CTNND1, CYTH3, DAAM2, DAB2IP, DAG1,
DCLK2, DDR1, DENND2B, DKK3, DOCK1, DSC3, DSG3, DSP, DST, EFEMP2, EHD2, EPN2, EVC, EXT1, FAM168A, FAM181B, FARP2, FAT2, FERMT1, FKBP10, FKBP9, FMN2, FMNL2, FN1, FRMD6,
GAS6, GFAP, GJB3, GJB5, GNA11, GNG12, GPC1, GPR107, GPR37L1, GPR87, GPRC5B, HDLBP, HR, HTRA1, IFFO2, ITGA2, ITGB1, KCNIP3, KCNJ10, KCNK2, KIF13A, KIF1C, KIRREL1, KRT14, KRT17,
KRT5, KRT6A, KRT6B, LAMA3, LAMB2, LAMB3, LAMC1, LAMC2, LIMA1, LMO7, LOX, LPAR1, LRIG1, LRP1, LRRC15, LRRC8A, LTBP2, MAP4, MICAL3, MMP14, MPRIP, MRC2, MTCL2, MTSS2, MXRA8,
MYO1B, MYO1D, MYOF, NACC2, NAV2, NBL1, NCKAP1, NDRG2, NDST1, NECTIN1, NEO1, NFE2L1, NFIX, NIBAN2, NLGN2, OLIG1, OLIG2, OSMR, PARVA, PCDHGA12, PCDHGB5, PCDHGC3, PDGFRB, PERP, PKP1,
PLEKHB1, PLPP3, PLXNA1, PLXNB1, PLXNB3, PMP2, PNLIPRP3, PRRX1, PTK7, PTPN14, PTPRK, RAB11FIP5, RAB5B, RRBP1, RTKN, SASH1, SCARA3, SCARB2, SCARF2, SCD5, SDC1, SDC3, SEC61A1, SELENON, SERINC2,
SERPINB5, SFN, SH3BP4, SH3PXD2A, SH3PXD2B, SLC12A4, SLC20A2, SNX33, SORT1, SOX8, SPTAN1, TANC1, TEAD1, THRA, TIMP2, TNC, TNR, TNS4, TP63, TRIM29, TRIO, ZBTB47, ZC3H7B, ZCCHC24, ZHX3

Gene list: Oligosyndactyly
